Breast_Gruvberger-Saal07_50genes
Homo sapiens, GeneSigDB

\Gene expressed in ERbeta positive patients after adjuvant tamoxifen treatment\\\""

Tissue: Breast
Study organism: Human
Platform: Custom cDNA Array
Source paper: PMID 17404078, GeneList1

Genes (29):
- ARNT (aryl hydrocarbon receptor nuclear translocator)
- LAMB1 (laminin subunit beta 1)
- TUSC3 (tumor suppressor candidate 3)
- IL6ST (interleukin 6 cytokine family signal transducer)
- JPH3 (junctophilin 3)
- EFL1 (elongation factor like GTPase 1)
- TJP3 (tight junction protein 3)
- SLC25A6 (solute carrier family 25 member 6)
- PCSK7 (proprotein convertase subtilisin/kexin type 7)
- NHSL3 (NHS like 3)
- GJB1 (gap junction protein beta 1)
- GATA1 (GATA binding protein 1)
- GPR157 (G protein-coupled receptor 157)
- PRODH (proline dehydrogenase 1)
- MAML2 (mastermind like transcriptional coactivator 2)
- MOB3B (MOB kinase activator 3B)
- RPL34 (ribosomal protein L34)
- CAMK2D (calcium/calmodulin dependent protein kinase II delta)
- FANCC (FA complementation group C)
- CASP8AP2 (caspase 8 associated protein 2)
- CCND3 (cyclin D3)
- S100B (S100 calcium binding protein B)
- CLN3 (CLN3 lysosomal/endosomal transmembrane protein, battenin)
- ZNF135 (zinc finger protein 135)
- RAB26 (RAB26, member RAS oncogene family)
- CD81 (CD81 molecule)
- ALDOA (aldolase, fructose-bisphosphate A)
- COTL1 (coactosin like F-actin binding protein 1)
- PHTF1 (putative homeodomain transcription factor 1)
